Disease: Selective Tooth Agenesis 9
Species: Homo sapiens
Database: Rat Genome Database disease ontology annotations
Identifier: DOID:9008387
Synonyms: STHAG9
Parent terms: is a tooth agenesis
Evidence codes: IAGP association of genotype and phenotype

Genes annotated directly (1):
- GREM2 (gremlin 2, DAN family BMP antagonist): IAGP from ClinVar; IAGP from OMIM; IAGP from ClinVar PMID:25741868
